Monocyte Esterase Deficiency
Rattus norvegicus, Rat Genome Database disease ontology annotations

Identifier: DOID:9002282
Synonyms: altered drug metabolism, CES1-related; carboxylesterase 1 deficiency; CES1-RELATED CONDITION; monocyte carboxylesterase deficiency
Parent terms: is a inherited metabolic disorder; is a leukocyte disease
Evidence codes: ISO sequence orthology

Genes annotated directly (1):
- Ces1d (carboxylesterase 1D): ISO from OMIM; ISO from ClinVar PMID:25741868
